# peroxisome biogenesis disorder 1B

Organism: Xenopus laevis
Source: Alliance of Genome Resources disease annotations
Evidence codes: IEA electronic annotation

A peroxisome biogenesis disorder that is characterized by the overlapping phenotypes of neonatal adrenoleukodystrophy and infantile Refsum disease and that has material basis in homozygous or compound heterozygous mutation in the PEX1 gene on chromosome 7q21.

Associated genes (2):
- pex1.L (peroxisomal biogenesis factor 1 L homeolog): implicated via orthology, IEA based on PEX1 (Hsa)
- pex1.S (peroxisomal biogenesis factor 1 S homeolog): implicated via orthology, IEA based on PEX1 (Hsa)

Identifier: DOID:0081240
Synonyms: PBD1B
Parent terms: is a autosomal recessive disease; is a peroxisomal biogenesis disorder
